Organism: Escherichia coli K-12
Source: iModulonDB, PRECISE 278
Method: independent component analysis of RNA-seq profiles; genes with weights of opposite sign move in opposite directions

Genes (15):
- ycfJ (PF05433 family protein YcfJ): weight +0.270
- yaiY (DUF2755 domain-containing inner membrane protein YaiY): weight +0.203
- ypeC (DUF2502 domain-containing protein YpeC): weight +0.201
- ymgG (PF13436 family protein YmgG): weight +0.194
- ypfG (DUF1176 domain-containing protein YpfG): weight +0.171
- hslJ (lipoprotein implicated in Novobiocin resistance): weight +0.159
- osmB (osmotically-inducible lipoprotein OsmB): weight +0.155
- ymgD (PF16456 family protein YmgD): weight +0.147
- ivy (periplasmic chaperone, inhibitor of vertebrate C-type lysozyme): weight +0.132
- mliC (inhibitor of c-type lysozyme, putative lipoprotein): weight +0.129
- bdm (biofilm-dependent modulation protein): weight +0.127
- ygaC (DUF2002 domain-containing protein YgaC): weight +0.118
- rcsA (DNA-binding transcriptional activator RcsA): weight +0.107
- ymgI (uncharacterized protein YmgI): weight +0.102
- lon (Lon protease): weight +0.091

iModulon: uncharacterized-1
Function: Unknown Function
Category: Uncharacterized
